ZNF230 (zinc finger protein 230)
Homo sapiens, ChEA3, GTEx co-expression library

Content: the 300 genes whose expression follows the factor's most closely across GTEx samples

Co-expressed genes (300):
ARL11, EVI2B, ST20, VIM-AS1, GPR141, RGS18, TLR1, TLR8, PLXNC1, AP5B1, NCF2, FPR2, AQP9, IL18RAP, CYB5R4, FCGR2A, IGSF6, KIAA0825, TLR6, NAIP, HCG27, CARD8-AS1, IL17RA, TNFRSF10C, SIRPB2,
PIK3CG, RASGRP4, SLC22A4, C16orf54, RGS19, DOK3, ADGRE2, P2RY13, CLEC4A, LILRB3, NLRC4, FGR, CD53, GAPT, RIPOR2, NCF4, CKLF, CSF2RA, FPR1, UBR5-DT, NLRP12, TREML2, C5AR2, CLEC4E, LILRA6,
LILRA2, MAPK14, CSF3R, H3-3A, IL10RB, RNF149, BIN2, BST1, APOBEC3A, TPK1, HRH2, MEFV, C19orf38, GCA, ZBTB34, NMI, UBXN2B, NHSL2, SIRPB1, SIGLEC9, DHRS13, CXCR2, PGS1, SELPLG, HCK,
PEAK3, KCNE1, ARHGDIB, MSL3, S1PR4, SLC12A9, SELL, TASL, LAT2, ZDHHC18, RARA-AS1, GPR65, LYN, NFAM1, TLR5, LINC00528, CSF2RB, PELATON, CLEC4D, SRGN, SIGLEC5, TNFSF13B, APBB1IP, PYGL, FRAT2,
QTGAL, LY96, NFE2, MYD88, CEACAM4, SLA, PIRAT1, CPPED1, CXCR1, KCNH7, NFE4, LCP1, GMFG, PPP1R3D, IFITM2, TIPE2, RP2, FUT7, ALOX5AP, TBXAS1, LINC01270, ICAM3, CD300LF, MNDA, C3orf62,
B9D2, LINC01410, PIK3CD-AS1, ALPK1, XPO6, PTAFR, VNN2, GPSM3, SNX20, GLT1D1, ST8SIA4, FCGR1BP, RGL4, ARSG, FRAT1, VAV1, ALOX5, CR1, FAM157A, TMEM71, TLR9, ZNF746, LRRC25, MSRB1, GMIP,
TRIM21, ABTB1, LINC00243, FCER1G, TLR2, SAMSN1, FGD3, SMAP2, S100Z, CTBS, ITGAM, LINC01271, GIMAP2, MXD3, REM2, NCF1C, VSIR, LINC01506, RNF24, TMEM260, ARRB2, CAP1, SCLT1, IRF2, SPI1,
NME8, ADGRG3, OSCAR, NCF4-AS1, C3orf86P, PHF21A, C1orf162, LINC00937, NCF1B, USP15, MYO1F, CIDEB, ADAM8, USB1, PLBD1, FAM151B, FYB1, JAML, AOAH-IT1, PROK2, TRIM25, CXorf38, PPM1M, TAS2R40, PSTPIP1,
TYROBP, CRLF3, LILRA5, LAPTM5, ZNF319, FFAR2, IRAK3, RNASEL, ARHGAP25, WAS, SIGLEC14, NRBF2, CYTH4, KCNE3, CEACAM21, PTPRC, ZNF467, FADD, XKR8, LITAF, LILRA1, VASP, MILR1, NSUN3, SP110,
RHOG, HCLS1, JAK3, MCEMP1, GRK6, HBB, TLR4, MKNK1-AS1, TREML3P, ALPL, MCTP2, RIN3, PIK3CD, CYBC1, MOB3A, LINC02285, RPS6KA1, APAF1, CGAS, TNFSF8, BMX, DOK1, SIGLEC7, PIGB, RAC2,
SOWAHD, CCNJL, SHKBP1, DPEP2, GPR132, SUPT4H1, TSEN34, CFP, FLOT2, ARHGAP9, HAUS4, FCGR3B, ADGRE3, AGTRAP, CWF19L1, IL18R1, NCF1, SLC31A2, CLEC12A, CSGALNACT2, STX11, CCNDBP1, RAB43, CST7, CCR2,
STK17B, HK3, CEACAM3, ZNF586, TUBB1, LINC01907, APOBR, PSMB8-AS1, SECTM1, ARHGAP30, IMPDH1, SPATA1, IFNAR2, TREM1, PILRA, FCGR1A, LUCAT1, ARID3A, COP1, VNN3P, CEP19, COTL1, DCP2, THEMIS2, CSNK1A1L
